Organism: Homo sapiens
Source: Enrichr library Rummagene signatures
Set type: gene sets mined from supplementary tables of open-access papers
Resource: https://rummagene.com/

Labelled up (155):
ACE2, ACTN1, ADAM12, ADAM19, ADAMTS15, AIF1L, AKAP12, ANKRD13A, ATP1B4, AXL, BCL6, BDNF, BHLHE40, BHLHE41, CARD10, CAVIN4, CCN1, CCN2, CD24, CD274, CD44, CLCN5, CLDN1, CLIP4, COL12A1,
COLQ, CTIF, DCLK1, DDAH1, DGKD, DGKI, DNAJA4, DSEL, DUSP1, DUSP4, DUSP5, DUSP6, DUSP7, EFHD1, EGFR, EGLN3, EGR3, EHD1, EMP1, ENAH, ENDOD1, ENPEP, EPHA2, ERRFI1, ETV5,
FAM110C, FAM43A, FHL1, FJX1, FLNC, FLT1, FOS, FOSL2, GADD45A, GADD45G, GEM, HBEGF, HES1, HK2, IER3, IFRD1, IL6R, INHBA, INPP5F, IRS2, ITGA4, JAG1, JPH1, KCNK3, KITLG,
KLF5, KLF6, KRT80, LDLR, LIMS1, LIPG, LOXL4, LRRC8B, MAFF, MAP2K1, MAP3K9, MASP1, MICAL2, MYPN, NANOS1, NAV3, NEDD9, NEFM, NIPAL4, NR4A3, NUAK1, P3H2, PCDH20, PCDH8, PCGF5,
PDE10A, PHLDA1, PICALM, PIK3AP1, PIM1, PITPNM3, PLAU, PRRX1, PRSS23, PTPRE, RAPH1, RCAN1, RDH10, RFTN1, RGS4, RHOBTB3, RIPOR2, RND3, SERPINE1, SGMS2, SH3RF1, SHC3, SHC4, SHROOM3, SLC2A1,
SLC6A6, SLC7A1, SORBS1, SORT1, SOX9, SPRY1, SPRY4, ST6GAL2, STAT4, STC1, SYNPO2, TAGLN, TBC1D22B, TENT5B, TGFB2, THBD, THBS1, TM4SF1, TMEM40, TNFRSF11B, TPM3, TRIM37, TRIM9, TRIO, UBASH3B,
UBE2J1, VASH2, VSIR, WWC1, XIRP1

Gene set: PMC4177883-pone.0108051.s007.xlsx-miRNA Down mRNA up-Unnamed 3
Study: PMC4177883
